Organism: Homo sapiens
Source: miEAA, NPInter mature

microRNAs (36):
hsa-miR-125b-5p, hsa-miR-135a-3p, hsa-miR-181a-3p, hsa-miR-194-5p, hsa-miR-19a-3p, hsa-miR-19b-1-5p, hsa-miR-19b-2-5p, hsa-miR-200b-3p, hsa-miR-200c-3p, hsa-miR-203a-3p, hsa-miR-2276-3p, hsa-miR-302c-3p, hsa-miR-3123, hsa-miR-3153, hsa-miR-323a-3p, hsa-miR-33a-3p, hsa-miR-342-3p, hsa-miR-411-3p, hsa-miR-429, hsa-miR-4307, hsa-miR-4318, hsa-miR-485-3p, hsa-miR-504-5p, hsa-miR-520d-3p, hsa-miR-524-3p,
hsa-miR-545-3p, hsa-miR-548c-3p, hsa-miR-548l, hsa-miR-548u, hsa-miR-555, hsa-miR-570-3p, hsa-miR-574-3p, hsa-miR-579-3p, hsa-miR-580-3p, hsa-miR-892a, hsa-miR-936

microRNA set: PSAT1
